# AC161165.1

Organism: Mus musculus
Source: miEAA, NPInter mature

microRNAs (2):
mmu-miR-199a-5p, mmu-miR-199b-5p
